ZNF114 (zinc finger protein 114)
Homo sapiens, ChEA3 tissue library, innate immunity

Content: genes co-expressed with the factor in samples of this tissue

Co-expressed genes (300):
PLPP2, SCNN1A, USHBP1, RP11-44D5.1, LRRC74B, KCNA7, TRIM73, RP11-111M22.2, PRSS27, ZNF554, PRR19, ZNF66, TYRO3, ZYG11A, SACK1F, ZIK1P1, MANSC1, EML6, IGSF9, ZNF595, NOS1, CCL16, CATSPERG, ZBTB8B, KIR3DX1,
DNAJC22, SPP2, ZNF665, RPSAP36, KLB, STPG1, RHD, PNLIPRP1, SPINK9, TNR, CA5A, PGM5P2, MRPS17P1, RPS6KA5, RP11-339B9.1, CHST6, SCRG1, SAG, ADAM29, TRIML2, ETFBKMT, ELAPOR1, RP5-994D16.11, MMS22L, GCNT3,
TRIM72, HSD17B2, DEPDC4, PDE6A, FBXL18, ASPA, GJD2, TFAP4, RP11-310N16.1, CFAP74, ZNF527, ELOCP33, CRPPA, ZNF891, ATP1A4, RP11-307A17.2, PCDHB1, SPIRE2, RNF222, PPP1R13L, FAM221A, CTD-2521M24.4, ZNF716, AGGF1P8, AC073065.3,
AC008132.13, ZNF829, FMO3, SLC35G5, CLDN4, TTPAL, ZNF556, ZBTB8A, MCF2L2, ZNF493, ZNF208, HIF3A, ELF3, KCNJ6, RAD51D, LRRC2, CFAP97D1, RPS20P22, RP11-358L22.2, TSPAN10, EFCAB6, LIPH, MYLK3, CYP3A5, ZNF280B,
C2orf81, CNKSR3, RNFT2, ANKS4B, HLA-V, AC005086.1, CFAP92, TMEM116, C8orf34, METTL21A, SLC9A4, MED15P9, CEP41, ADGRD2, FAM153B, OPRD1, MORN3, FAM107A, PGBD4, ZNF70, PCDHGA6, MGAT4C, MS4A10, PDE11A, GRAMD4P3,
HNRNPA1P54, ALG14, TOGARAM2, ZC3H8, PATJ, SPATA33, EPPIN, TMEM78, ABHD1, CHST12, RP11-566K19.12, MYO15A, CIMIP5, ASB3, CTRC, EFCAB12, GDPGP1, STMND1, SLC25A16, DRC8, PLA2R1, WDR31, PPIAL4G, ZNF99, WTIP,
REXO1L1P, SGSM1, RP3-449O17.1, POLN, FAM153CP, ZNF321P, AP002962.1, EYS, HERC2P8, ZNF490, NAP1L6P, RP11-451G4.2, SLC35D4, INSL6, MINAR2, CMB9-22P13.1, CDH18, RP11-578F21.4, GEMIN6, ATP8B3, RP11-44F14.1, METTL8, ATP10B, FUT2, PDZD7,
ZNF426, EFCAB3, RP11-93O17.2, WDR93, WFDC1, RSPH10B, MAB21L3, RIC8B, GALR1, TMTC3, PCDHA5, ZNF157, CTC-543D15.1, ZNF793, HYKK, RASEF, ZNF442, CFAP221, EFCAB11, NEK5, POTEC, NPFFR1, GTF2IRD2, ZNF396, CTD-2026D20.3,
CNR2, SLC3A1, KLRD1, HERC2P5, PDE10A, FGF13, RBFOX3, GYG2P1, SRRM4, NMD3, MRPS23, LYPD5, AGXT, FAM181B, MROH7, PCBD2, NCMAP, EXPH5, SLC4A5, SERPINA10, RP11-452D2.2, HOXB13, MARVELD3, MECOM, RP11-345P4.6,
GCM1, ZNF26, HCAR1, RBM22P2, RP11-124D2.7, RP11-154D6.2, AL023875.1, RP11-229P13.2, GSTO2, AC156455.2, RHBG, ACSBG1, ADAMTSL3, MEIOC, MOGAT3, BPHL, CFAP107, TTLL5, AC008914.1, SCN2B, NANOG, ZNF774, CYB5R5, RIMS2, ANKRD30B,
TRPM6, ANXA8L1, C7, COL28A1, NAALADL2, NAV3, OR9Q1, BTBD9, AFG2A, TCF23, SHROOM4, SLC15A1, GSDMB, FLVCR1, C6orf132, PKD1L2, OLA1P2, AC073333.1, FADS6, GABPB2, ZNF546, ZNF549, CHAF1B, GLB1L3, MS4A2,
SLCO1A2, ZNF850, CCDC169, TRIM58, AMER3, STAP2, ZSCAN22, KCNE4, LDB3, CYP4F8, DCD, IRAK1BP1, RAD54L2, TMPRSS4, MC2R, B3GALT5, SLC13A5, COG8, RAD52, RAD51C, POU2AF1, SLC24A2, CRX, FAM228B, ZNF383
